Organism: Homo sapiens
Source: Harmonizome dataset Reactome Pathways 2024
Set type: pathway
Association: protein-pathway associations from curated pathways
Measurement: association by literature curation

Genes (7):
B2M MRC1 RPS27A TLR2 UBA52 UBB UBC

Set: Modulation by Mtb of host immune system
Link: https://reactome.org/PathwayBrowser/#/R-HSA-9637628
